Organism: Homo sapiens
Source: ChEA3 tissue library, liver
Content: genes co-expressed with the factor in samples of this tissue

Co-expressed genes (300):
FGF4, RP5-1168A5.1, OC90, TCEAL5, KRT35, DLX3, KMT5AP1, RPRML, DLX5, GPS2P2, BEX1, ACHE, PHOX2A, FGF9, FAM25C, EIF5A, SOCS2P2, AC006538.4, KRT31, HBM, TSPO2, RAD23A, BOLA2P1, REXO1L4P, RP11-126O22.5,
HBZ, GARIN5A, HBZP1, HMBS, RP11-196G11.1, FKBP8, ROPN1, RP11-474G23.1, AHSP, RP11-20I23.3, DCAF12, RP1-169K13.3, KRT1, HTRA2, SLC25A39, RUNDC3A, NATD1, OR10AE3P, SLC6A9, SORCS3, ODC1, AMBN, RP11-126O22.8, LONRF2P2, GABRQ,
FGF17, PHOSPHO1, BTNL10P, TMCC2, AC009133.22, RP11-460N20.3, AC006486.9, UBE2O, GKN2, OSBP2, FADS1, MYT1, RP11-977G19.10, PCDH8P1, AC005559.3, NT5DC4, APOC2, RPL35, IGLV3-24, CTC-756D1.1, TROAP, RP11-371E8.4, BPGM, ANKRD9, AVP,
AC104389.1, RP11-79P5.10, DHRS13, CDK5RAP2, YPEL4, TSPAN32, KB-1410C5.4, FOXD4L1, SHISA7, CDK5R2, HBB, QSOX2, HCG4P5, EBP, RP11-300I6.5, PMS2P7, ADAM23, SMKR1, H1-0, RP11-646J21.7, PCP4L1, RP11-80H5.5, SP9, HBA2, HNRNPAB,
TGM7, DMTN, TRIM10, AF131216.1, PRDM12, PIGQ, RP11-475E11.9, IL40, TIMM9P3, DHRS7, HERC3, NMNAT2, RP11-431K24.2, EGLN1P1, RPL30P1, EIF5AP2, USP5, PRELID1, RP11-302F12.1, SHISA6, NF1P10, TMEM248P1, SNRPEP6, HEMGN, PRDX2,
MAPK9, AL358852.1, RP4-613B23.5, UBE2L5, ANKRD63, SYCE1L, SP6, KRT81, RP11-561C5.4, GPX1, OR10X1, CGB3, YBX1, RHCE, ESPL1, PNLIPRP2, ZMYND19, MUSTN1, MYBL2, B3GALNT1, RPL36AP26, CRYBA2, EPOR, LHX5, OR51A1P,
RP11-428O23.1, FHDC1, RP11-77K12.1, SRXN1, L1CAM, RP11-350O14.18, OR7E4P, MYPN, NMNAT1P3, RBM38, RP11-428J1.2, TFDP1, HBA1, AC104532.2, LRRC8A, SOD2, GPR83, IGLVVI-22-1, PROM1, PIK3R2, ABCC13, PGAM5, CBX2, FAM241B, RP11-546B8.6,
E2F2, XPO7, CDKN2A, SCUBE2, CTD-2571E19.3, EPB42, RPL8, NELFB, SENP3, BSG, CGB5, C21orf58, CALR3, CTC-487M23.8, KIF18B, TNFSF11, RIPOR3, TRPC6P1, SLC22A16, PSMD3, POLD1, SF3A1, YWHAH, C9orf40, KCNK10,
RP5-1022E24.6, H1-10, PAX4, USP9YP34, PRDX1, GJB7, ZC3H11B, RABL6, MYL4, TMEM250, NDOR1, REXO4, COX10, POMC, PFN1, SLX9, AE000658.25, AK4P3, RP11-512G4.1, RAB3IL1, ATG4D, FOXM1, ST6GALNAC4, NPY4R2, RP11-712C7.2,
IRAK2, TAFA4, DDX23, SSNA1, CDCA4, UROD, PPOX, PSMC3IP, CTD-2544L4.1, OXCT2, DAG1, RP6-149D17.1, VCAM1, TMEM215, AKR1C1, TRAIP, RP11-1021N1.1, GRAMD1B, PTBP1, KIAA0319, FAM117A, RECQL4, ADAM30, LARP1, NPY4R,
GBX2, DUSP21, BIRC3, URAD, HEXIM1, CLDN19, ELAC2, TOMM22P1, NUS1P3, BLVRB, TLX3, CNNM4, CTBP2P2, AVPR2, AC114783.1, SMIM1, RP11-73M18.2, ANKLE1, CATSPERD, GRIN2D, GTSE1, ENTR1, ALAS2, CCDC137, STBD1,
PI4K2A, JPH3, RPL30P10, WNT6, BABAM1, NDUFC2-KCTD14, VCF1, RAD21, RP11-113K21.1, NACC1, EEF1A1P36, SORCS1, SNX12, HR, CDCA8, RIMS4, AKR1B1, MXD3, GUCY2D, RP11-486O13.3, Z84721.4, H2AC3P, KRT9, BASP1, BRME1

Transcription factor: NKX2-8 (NK2 homeobox 8)
